# peripheral nervous system myelin maintenance

Organism: Homo sapiens
Source: miEAA, miRPathDB GO Biological process mature

microRNAs (8):
- hsa-miR-126-3p
- hsa-miR-1296-5p
- hsa-miR-143-3p
- hsa-miR-148a-3p
- hsa-miR-184
- hsa-miR-206
- hsa-miR-378a-3p
- hsa-miR-708-5p
